# PLURIPOTENT STEM CELL

Organism: Homo sapiens
Source: Enrichr library TISSUES Curated 2025
Set type: genes or proteins expressed in a tissue or cell type
Resource: https://tissues.jensenlab.org/Search

Genes (63):
- CISD1 (CDGSH iron sulfur domain 1)
- LIF (LIF interleukin 6 family cytokine)
- APOBEC3C (apolipoprotein B mRNA editing enzyme catalytic subunit 3C)
- VPS72 (vacuolar protein sorting 72 homolog)
- RFC3 (replication factor C subunit 3)
- KHDC3L (KH domain containing 3 like, subcortical maternal complex member)
- CAPN15 (calpain 15)
- MRPS21 (mitochondrial ribosomal protein S21)
- RBM8A (RNA binding motif protein 8A)
- AUP1 (AUP1 lipid droplet regulating VLDL assembly factor)
- RSL24D1 (ribosomal L24 domain containing 1)
- PSENEN (presenilin enhancer, gamma-secretase subunit)
- FXYD6-FXYD2 (FXYD6-FXYD2 readthrough)
- RANGRF (RAN guanine nucleotide release factor)
- ABCF1 (ATP binding cassette subfamily F member 1)
- MRPS35 (mitochondrial ribosomal protein S35)
- CSNK1D (casein kinase 1 delta)
- PSMG4 (proteasome assembly chaperone 4)
- RAB28 (RAB28, member RAS oncogene family)
- CSNK1E (casein kinase 1 epsilon)
- RAB4B (RAB4B, member RAS oncogene family)
- VPS45 (vacuolar protein sorting 45 homolog)
- PLGRKT (plasminogen receptor with a C-terminal lysine)
- APOM (apolipoprotein M)
- LSM3 (LSM3 homolog, U6 small nuclear RNA and mRNA degradation associated)
- NIF3L1 (NGG1 interacting factor 3 like 1)
- NANOG (Nanog homeobox)
- ZNF470 (zinc finger protein 470)
- RPL30 (ribosomal protein L30)
- DENND2A (DENN domain containing 2A)
- TRMT11 (tRNA methyltransferase 11)
- INSYN1 (inhibitory synaptic factor 1)
- DUSP22 (dual specificity phosphatase 22)
- DTWD1 (DTW motif tRNA-uridine aminocarboxypropyltransferase 1)
- PUDP (pseudouridine 5'-phosphatase)
- ZNF17 (zinc finger protein 17)
- COL2A1 (collagen type II alpha 1 chain)
- APOBEC3G (apolipoprotein B mRNA editing enzyme catalytic subunit 3G)
- UBE2Z (ubiquitin conjugating enzyme E2 Z)
- MORF4L1 (mortality factor 4 like 1)
- KNOP1 (lysine rich nucleolar protein 1)
- DYNLRB1 (dynein light chain roadblock-type 1)
- ALG13 (ALG13 UDP-N-acetylglucosaminyltransferase subunit)
- COMMD8 (COMM domain containing 8)
- PSMB5 (proteasome 20S subunit beta 5)
- ABHD17C (abhydrolase domain containing 17C, depalmitoylase)
- EMILIN3 (elastin microfibril interfacer 3)
- CPA6 (carboxypeptidase A6)
- ITSN1 (intersectin 1)
- ZNF266 (zinc finger protein 266)
- POLE2 (DNA polymerase epsilon 2, accessory subunit)
- ATG5 (autophagy related 5)
- PPCDC (phosphopantothenoylcysteine decarboxylase)
- ZNF462 (zinc finger protein 462)
- PSMG2 (proteasome assembly chaperone 2)
- NGRN (neugrin, neurite outgrowth associated)
- EPHX3 (epoxide hydrolase 3)
- VPS29 (VPS29 retromer complex component)
- RPS12 (ribosomal protein S12)
- MAGOHB (mago homolog B, exon junction complex subunit)
- ADPRM (ADP-ribose/CDP-alcohol diphosphatase, manganese dependent)
- POGLUT1 (protein O-glucosyltransferase 1)
- THEM6 (thioesterase superfamily member 6)
